Organism: Homo sapiens
Source: miEAA, miRTarBase mature

microRNAs (9):
- hsa-let-7c-5p
- hsa-miR-183-3p
- hsa-miR-2114-3p
- hsa-miR-4452
- hsa-miR-6819-3p
- hsa-miR-6823-3p
- hsa-miR-6877-3p
- hsa-miR-769-3p
- hsa-miR-95-5p

microRNA set: DLX4
